Cell type: Primitive erythrocyte, Fetal liver
Species: Mus musculus
Database: CellMarker 2.0
Cell Ontology: CL:0002355
Papers: Comparative analysis of cell lineage differentiation during hepatogenesis in humans and mice at the single-cell transcriptome level. Cell research 2020 (PMID 32690901)
Tissue: Fetal liver
Condition: normal

Marker genes (2):
- Gypa (glycophorin A): experiment (PMID 32690901)
- Hba-x (hemoglobin X, alpha-like embryonic chain in Hba complex): experiment (PMID 32690901)
